Hypothalamus (part 1 of 4)
Homo sapiens, Enrichr library Jensen TISSUES

Set type: genes or proteins expressed in a tissue or cell type
Resource: http://tissues.jensenlab.org/

Genes (12928):
CP ZNF526 PGBD2 WDR70 CARNS1 RAB3A INTS6 TMEM240 DCUN1D4 ADIPOR1 SHMT2 GULP1 SNRPG AP5Z1 ZFAND2A AMACR KIAA0319L CASP4 SELL MGAT1 CSRP2 RPS15A ZMIZ2 COBL PTGS1
ARMC8 CIBAR1 ANKRD11 BLOC1S2 ZNF281 ZNF521 RGS4 MSX1 NAE1 PCDH15 GMFB ITM2A UHMK1 NINJ1 ADAMTS6 DOC2A SLC49A4 GALNS ACOT7 USP48 TANC2 RRAGA ABCE1 RRP36 MRPL38
CHD6 FBXO8 PPP4R3B NAP1L4 SCLT1 APAF1 FAM76A NIPA1 AHCTF1 PLEKHG3 ITFG2 POLN SEPTIN2 FBXO42 ZFP62 RBM19 OPA1 TBL2 SAMM50 INKA2 EFNB1 DSE EIF3J LIPT2 UBE2E2
BAD PCDH18 CHCHD7 KAT7 DHFR2 JPT2 SEC22A STXBP5L DUSP12 MRM1 DCP1B MSL2 DDX31 ISL2 SAMD4A PKP4 PTX3 GRB10 FRYL CDH10 DYNC2I2 CHRNA4 COL27A1 TFB1M POMT1
ACSF2 DRAM1 NTN4 TSEN2 MRFAP1 PHLPP1 DHX16 TMEM87A TUBB2A FAM114A2 KRCC1 PI4K2B C6orf163 STUB1 HSPB1 REEP1 MTARC1 COLGALT1 ABCB9 GPT2 GNAS LGALS8 DDA1 IFIT3 SMDT1
FOXK2 RTF1 TM9SF4 STC1 GCOM1 SLC30A1 TBC1D19 ELP4 ACADM DENR SUPT16H BET1 ATP10D PRXL2C ZFAND6 LSAMP TMEM185A MRPL3 BUD23 NLRX1 RAB11FIP1 GABRR2 RHOT2 AFF4 PMP22
DHX58 PMEPA1 ZNF398 SH3GL3 DPM2 LAMB3 SHANK2 ARPC5 DONSON MYLK4 FNTA B4GALNT1 RBM10 ARHGEF3 TCTN1 ZBTB25 WASL IL2RG FAM135B PARP2 INPP5F GNAI2 NAF1 DRAP1 CASQ1
USP40 SNAPC5 CD38 FGFR3 SDHD MZT2B DUT FAAP20 CTNNA3 ZGPAT RPL31 ICOSLG RCHY1 SEPSECS YEATS4 GLDC IDNK CD2AP ALMS1 SNX6 PFKFB2 MMP25 PCDHB10 MET SNRPN
BTRC GNG7 AKAP19 CAMTA1 LENG1 WNK4 ATG101 AKAP6 MARCHF1 CCDC80 ACTR6 ZC2HC1A CDV3 PIN1 TAF7L TARS2 HIBCH SLC3A2 RCSD1 ZFYVE1 GLOD4 THRB NOL8 PNMA6A POC1A
PLD6 IFFO1 SMIM8 ITGAX RARS2 FAT4 KIF1A PDCD6 SAMD11 CFAP251 SEC16B CCDC89 WDR83OS ANXA9 MECP2 H2BC14 BHMT2 SERPINI1 METTL23 PLCB4 SLC4A10 HMGCR INTS7 ACACA ESRRA
DHDDS RBMS1 SKIC8 CHMP4B ZNF23 PLS3 DDB2 ZNF146 PM20D2 ADRB1 FAM168B HLA-DPB1 PDHB REP15 CFAP144 CSNK1A1 GAPDH FEM1C ZFR GAS7 TBC1D17 RALBP1 CLIC6 ABCF1 PTCH1
NRBF2 PKIG OGDHL ACADL TASL HM13 DVL2 HDAC8 MYRIP AK9 MNMIP1 PBX1 KSR1 ALKAL2 ZYG11A NTS CCNB1IP1 DIPK1B ATP6V1D GDA TRIM28 GRK3 RNGTT SIRAL2 BCHE
CLTRN GPR132 ZRSR2 FBXO22 SFMBT2 SLC25A44 GOLGA6L9 ZNF571 EDN1 FNDC4 WBP2 ZNF436 BAG6 SMAD4 NT5C3A DEF8 LURAP1L GLS2 PPT2 MTRFR DLGAP3 PRKAG1 PPIP5K1 HMX3 ODF2L
NKAPL CDK2AP1 ADAMTSL4 KLHL4 EPHB4 SYNPO RYBP NRXN1 RAI1 TCEA3 ZHX1 SF3B4 CNKSR3 SFXN1 RFX3 MRM3 CNTNAP3 YWHAQ GOSR1 LGR4 LRRC8C DYNC1H1 NSUN6 H2AC11 SNX19
MEPCE SLC43A2 TCHP DENND4B HGH1 CRTC2 SNAPC4 SPRING1 MRPS17 POLR1D ATP1A2 RAB4B PLEK2 GOLIM4 RNF19B HTR1A ANKRD20A1 FCER1G ZNF454 SON EXOC5 HCST DCAF4L1 ZFPL1 FAM53C
DCLK3 LDB2 NUP37 TCOF1 CHLSN SGK2 NFE2L1 DSP GLCCI1 TFPT TRIM4 RARA KLK9 CDC50B TCF7L2 SIPA1L3 GPSM3 SEPTIN1 CBX6 PDS5B ME3 ZNF788P H2BC1 KLHL2 MATCAP2
ATP6V0A2 KIFC3 EIF4E DIRAS3 PPP1R14A GLCE NNT GRHL1 RUNDC3A RBMX2 TIMP1 DRC2 PRRX1 NUBP2 CNNM3 SDCBP C12orf43 ARNT2 TGFBI PANK3 AGO3 TMED4 THEM4 ITM2C MAOA
C17orf58 ZNF202 SLC25A30 NRG1 KCNK1 SNRNP25 AP3M2 HS3ST4 PDPK1 MRGBP COX8A CTNS KRT35 GSAP CDKN1B RNF11 GXYLT2 WDFY3 GLT8D2 NAPG CELSR3 LMNB2 SAFB2 SCN2B EVI2A
MCCC2 TNFRSF21 HECW1 NAV1 TBCB PEX16 UBXN2B TGIF1 SNX29 TPI1 ERICH5 TAP1 STT3B NSD3 LGR5 RELN EPS15 HADHA C22orf46P RAPH1 GSN TPD52 TSEN34 MTHFD1L RPS27
TTLL5 MARVELD2 SYVN1 ZNF468 SRSF1 PEX3 COMP CPS1 PRH1 CLDN10 NAA16 TF ZNF334 AK2 YIPF6 EMC8 MKLN1 BAP1 SYBU ATP5MG E2F4 PRR7 NGRN SEPTIN10 NDUFA6
KLHL38 MRPL36 ANAPC4 ZNF57 TNFRSF12A NUPR1 SH3BGRL2 LEF1 TERF2 RAB30 AP2S1 GMPR SWI5 PTK2 KTI12 NCK2 SPPL2A BLTP2 EIF3E PRKCH PDCD7 DGCR8 KCNK9 TCEAL5 OGFOD3
ANO4 CPED1 SLC7A2 TUBE1 H2BC10 MAP6 ZNF26 OSTM1 USP36 FAM131A GEMIN4 CHD7 ADGRE2 RBMX TLR3 ZSWIM6 S1PR5 HIVEP2 BCKDK SDHA CDPF1 CFAP45 FBXO7 PDE4D KIF3A
HMGN4 PPP1R3F GEMIN2 DEUP1 GDE1 NPRL2 MEDAG UBXN6 RAB3D NCS1 STXBP5 ZNFX1 PLAGL2 MPDZ GNRHR2 H4C6 GCNT4 ITGA6 KPNA4 RCAN2 EIF3I C11orf58 NIPSNAP3A GSR NBPF20
PRICKLE4 FEM1A PDXDC1 SMOC1 NSFL1C EPHB2 FBF1 ZFX DLD DDO NHERF1 PARK7 ZC3H8 IFNGR2 FGF14 PTBP2 SGSM2 WDR12 CNIH2 GAS2L1 UXT AFF1 PALB2 PGD ARHGAP17
CTNND2 DIPK1A VEGFB BUB3 IPO8 FDX1 PRR4 EPOP GALC ILRUN NADK LHPP FAM169A SENP6 RGMA SC5D SATB1 RNF139 UTP14A B3GAT1 ACACB TP53BP1 HECA WBP4 MED1
CEP290 DIRAS1 LBR SH3BGR ZNF385D MROH8 ERF UBP1 GPR4 KIF23 GLMP PRDX4 KATNBL1 MTIF3 LIME1 MAPK3 ELOVL5 UQCRH PRDX3 SCAF1 RNF41 DDHD1 GABARAPL3 COPS3 EPB41L1
RABL6 EPB41L3 AP1S2 PAPOLG CCDC77 COX19 MFSD11 LMO2 SRFBP1 COPS7B CD47 TECRL OGDH LPP JSRP1 NFKBIB CAPRIN1 SEL1L DEGS1 ANLN HADH ASF1A VPS4B PRKAB1 H2BC12
ZBTB14 FBXL4 TAF1C CSRNP1 KIAA0586 ELOVL1 TNC GRAMD4 KCNJ16 GALNT1 KRI1 RPS14 BET1L C1RL GCHFR POLR3D DHRS11 ELK1 DSCAML1 PLA2G5 ADIPOR2 NME1 ZFP30 PPIE SNPH
HDDC2 MOB3A PPP2R5C NOPCHAP1 RPH3A QDPR RAB33B LYPLA1 OARD1 RER1 THAP4 CTSZ WFDC1 FSCN1 DMAC2 ZNF763 RPN1 VSTM5 HYKK SEZ6 ZEB2 MEIS1 MGAT3 CD200 MED9
ADAMTS1 NDRG4 PIGC GALNT8 MYO5A CCDC158 BOLA1 TRIM52 TMSB4Y RAB3IL1 SRP72 DGKI CSNK2A1 ATP6V1H HMSD TMEM50B KCNN4 CPNE6 KBTBD8 RBFOX1 DNAJB14 OAS3 TRAPPC4 SLC25A36 MKKS
CFB PPAT ARHGEF40 ZNF548 GCDH HEATR6 CCDC160 GET3 ALOX5AP FREM2 PTAR1 CALB1 SOX9 ABCD3 OCRL APOLD1 GTPBP8 TST ABCC4 RPL7 NUDCD3 KIAA1217 SNX17 RADX PLCXD1
AP1M1 SUZ12 HDAC3 FLOT2 H4C4 COL9A2 YJU2 GOLGB1 UTP23 DYDC2 SORCS2 TMEM81 RNF115 SHMT1 SAMD4B GEMIN8 TAC1 DCAF1 ERLIN2 CXCL16 RPS29 LSM3 C2CD3 CYB5D1 LY75-CD302
DCAF13 TRMT13 ASB14 NAP1L2 CRYBG3 EMC6 TUBGCP3 NMNAT1 TNRC18 ARHGEF10L ZNF676 SLC35A4 RGS9 ZNF544 CYTH1 CYFIP2 DEF6 ADCYAP1R1 WDR35 RITA1 RASL11A TMEM186 FSAF1 ZKSCAN8 SGTB
PABPC4 NOP2 MRAS ENTPD1 ACSM5 WDR45B CDIP1 PACSIN3 CDC73 C4orf33 ZNF133 WASF3 EEIG1 NBR1 VLDLR FAM221A PICK1 C1S TSR2 GLB1 ZNF208 PHF12 MSL1 ZBTB8B EFHC1
CCAR2 CDC42EP2 ADAM28 SRI ADAMTS3 GPD1 USP14 SS18L1 RYR2 TSNAX CDC23 ADIRF PIH1D2 FAM229B POT1 POLE3 CADM1 TRAF3IP2 CLNK ZNF699 ETS2 SLC44A3 PAMR1 USPL1 AFG2B
TTC8 OGFOD1 ERG28 EPHX1 PGP SUPT6H REXO2 TRMT2B MAFB SENP1 DOLK FBXL20 ELOC LMO4 PUM1 FAM185A MMAA CHERP GNG11 CTDP1 ANXA1 NFATC2 SAC3D1 DELE1 SMAP1
IDS RAB27B CD81 CIDEB SLC15A3 LNX1 EIF3H ARB2A AMBRA1 RBM18 BCL6 NFKBIA GLT8D1 SNRPD1 TMEM41B RBM34 RNF149 INO80D PDPR LRRC41 IFI27L1 MAVS MIPOL1 CCP110 FAM120A
LGALS1 AKAP17A SOSTDC1 ATG2B DDX27 BMP2K MYL6 MRPL18 ZNF607 KHDC4 TBX18 NPDC1 CPXM2 TIMM29 SLC6A20 ZNF415 CXCL14 FADS3 UEVLD KCNS1 PDCD2L FARSB SGMS1 ZC2HC1C DENND5B
LRP12 SHF SSR3 CACUL1 SLC26A2 SCCPDH SYN1 RHOBTB2 ADCK5 THNSL2 PRSS3 YIPF5 PRCP EFEMP1 STAG2 CLGN DRD1 DMRT2 NDUFA12 EMID1 CEMIP2 SLC28A1 MITF ERRFI1 MRPL13
PRUNE2 KYAT3 MYEF2 TBC1D8 IQUB YTHDC2 NR1D1 EMB IRAK2 SERPINB6 TENT4A PTCHD1 CYB5A STK26 LYSMD3 AIP ZNF519 TRAPPC2 RCOR1 VPS13C TXNIP CEND1 SUV39H1 DENND2B SCG2
ASH2L TOP6BL SALL2 CDAN1 DIRC1 SOWAHA HADHB CDC42SE1 STIL PHACTR3 MAGED2 TMTC2 DBR1 BAALC DMWD PIGX GSK3A PTGR2 TSPAN17 NKRF GJB6 KDM8 ABCA10 CYB5R3 PPP1CB
UQCRB NUP133 CCDC6 CTSA PNMA5 SLC25A42 PARP10 GSDMB PTN KCNJ9 ZBTB33 FILIP1 PRPF4 CACTIN DCBLD1 HSP90B1 PICALM TEX264 ZNF600 AGR3 HSD11B1 CAB39 SAT2 SCYL1 ZIC5
VWA8 SP100 SPOCK3 SORT1 RAD18 POLR1H RABGAP1L SBF2 AFAP1 CSTA PPP4R2 ASB13 G2E3 LRPPRC H1-1 DSC2 CUBN KL ADAM17 NDUFS7 APOBEC3G ISCU SF3B6 RAC1 GCC1
SETD6 DNAL1 CYBRD1 WDR3 ASAP2 TSG101 MTA3 CLASP1 GFRA2 CHGB MPZL2 ZDHHC15 GRP INA IGFBP3 CYP2J2 ITGBL1 NPC2 CPNE7 VKORC1 FMNL1 LACC1 METRN COG2 ZNF430
ATL2 FBXO6 PRAF2 ESYT3 OGN PTPRU CDH22 TRIM13 KIF5B LNPK LYAR PM20D1 PAAF1 KPNA3 CKLF GABRA4 LBH SLC2A8 VSTM2A COX6C NR4A2 PRKG1 DCAF6 RTF2 VPS35L
CREB3L3 PPP2CB LRRTM4 SNTA1 ZNF18 ANKRD9 CHMP4A BTF3 ZNF318 APOOL COPS9 ATP5ME RHOC HSDL1 PAXX CAPN1 POGZ MIER1 CARF ZNF816 CFAP58 H2AZ1 IBTK TNNT1 SLC12A6
RFXANK CARMIL3 PHIP MTX1 DSTN LYVE1 SLC4A1AP TAS2R19 UBALD1 MCOLN1 DRP2 ENTPD7 FAM32A CAGE1 EEF2K ST8SIA4 DIP2A SLCO3A1 IL33R ACP6 ARHGAP5 GLS MGAT2 LRRTM1 ZNF24
SREK1 BABAM1 CYC1 GSTM4 FKBP7 WDSUB1 MPST COMMD8 PTEN IFT70A ITPRIPL2 MED10 A1CF ABHD15 ASIC3 SHISA9 DUS1L ZNF688 GABPA ELMO2 ATP6V0D1 FBXO15 BRD8 SFMBT1 ZNF547
ARFGAP2 MCM2 PACRG CACNB2 TMEM135 SOX10 ARMC1 SF3B5 CAPNS1 MME ANKRD36BP1 PHYHD1 PALLD SELENOW NAPB ZFYVE27 TOX3 PPRC1 LONRF3 RCCD1 SLC60A1 TMEM161A FNDC1 RPAP2 FBXO5
PALS2 SLC8A1 MT3 NCKAP1L MTERF1 KDM5D BBS7 OAZ2 LINGO3 ZNF440 ZNF140 RNF185 CAMK2G IER3 RPL10 MLLT11 STX1A HLA-DOA CCKBR ZBTB43 LXN SPEN RPP30 TYW1 SLC35E3
PTPRJ ZNF562 HLX CRABP1 ASCC2 EBP RUVBL1 IGBP1 ZNF280C FKBP11 SLC25A26 ADISSP PPP1R10 RPS9 RNASEH2C MPHOSPH9 PARP9 OSCP1 PGRMC1 SASS6 CCDC60 PPA2 HYOU1 STK17A CBX2
RORA IGFBP6 C1orf56 MFSD2A IGSF3 EPB41L5 CAMTA2 ATP2B4 GDF11 CALR ZNF841 CDR2L ADAM10 ANXA6 HAPLN2 KIF16B NBL1 NEDD1 UQCRC2 SYT9 PDP1 H1-5 PPARGC1B NHLRC3 COBLL1
USP38 MATCAP1 SORD SLC35A3 CENPL CLEC2B TMEM235 DCAF7 HLTF PLLP CNPY3 DCLRE1B EDC4 GMFG PSENEN RRP9 ELN TIMM50 TRMU DTWD1 AGPAT4 DIAPH1 SORL1 PEF1 CASK
GALNT3 TRAM1 MRPS31 NMT1 PTCD2 CD22 ZNF229 GRPEL2 NOB1 GPATCH8 SFT2D1 SSBP1 ZNF41 MTMR12 DUSP22 ARSD VPS36 ST8SIA1 SYNGR2 ACTG2 ZNF287 SLC6A3 DCX CCDC3 FH
GNPTAB TMEM232 MLIP TTLL4 HARBI1 NDRG2 CAPSL ZNF48 ARHGAP30 EIF3B BCO1 PTMA TESK1 GABRA3 NUDT21 JADE1 ABCA4 PAQR9 METTL14 CREG2 TXLNG MDP1 TIMM9 BRCA1 CSRP1
LILRA4 CHST9 PRR11 USP37 FBXO45 UAP1 CEBPD RBFA PRPH2 PAXBP1 USP54 TM4SF18 PIWIL4 FRA10AC1 PPM1L TEX29 EEF1AKMT2 LINS1 KLHL26 ZNRF4 ZBTB38 MUTYH RAB11FIP4 PSMC6 SLC2A4RG
OBSCN METTL25B YTHDC1 ULBP1 GSTM2 GPRASP2 DHX38 SFXN4 SHLD1 ITPKC BCS1L TMEM108 MYL10 BIN1 KRT222 KANSL1L ASNSD1 PNKP WDR77 CLCN7 RPP25L MAP3K10 STRN4 SDR39U1 CGREF1
ICA1 GRM4 PSAP CRYZ CARMIL1 CDC42EP3 ARHGEF15 UBA52 HBG1 PARP6 SACK1A NUP205 ITGA8 IL17RD SPATA18 FCGRT TOMM40 APLNR PCOLCE2 SLC1A5 SPRYD7 TANGO2 TRIM63 THOP1 PRG4
ABI2 DYDC1 MX2 SNX21 HELLS VRK2 RASGRF1 TVP23A FGD4 SLC16A6 LRRC1 CELF1 ANKRD2 ARHGAP32 SRP14 IWS1 PPARD C2orf72 PHC3 SPARC CRAT MAGEH1 WDR25 MRTFB TMEM59
PHF20 GPR137 RNH1 NKAIN4 P3H1 STON2 CD44 ANKRD17 GAS6 CNN3 PIK3CB CFAP52 NUDT15 LYL1 C1orf74 COQ6 ELAC2 PHPT1 BIRC6 ADARB1 TMEM178A FLII ADAMTSL3 MATN2 GABRB3
STX2 GPR153 ZC3H14 ACOT1 MED29 IGF2R RPS16 MYOM1 SPINDOC ELL CALM3 CC2D2A H4C1 XPA ADH4 CDH11 CSN2 DDX3X H1-8 GBE1 AVEN CHAD CYTH2 PLRG1 IL17RA
IFT80 HPRT1 S100A8 RPS6 LTV1 LRP10 ZNF780B PRR16 BLTP3A NDST3 LIPH FUS MICU2 BPHL DNER NAT8 ALDH1L2 SRSF10 LONP2 PNMA3 KIRREL2 CRYGS PIGW DES MFHAS1
OLIG2 GJC2 VTI1B ZNF669 CDKN2AIP PLD1 NDUFS8 RAB35 ZNF684 SLAIN2 SPMIP4 QSOX2 B4GALNT4 KIF1B RASAL3 SLC22A23 GXYLT1 EML6 AGPAT1 CCDC47 CHUK PPP2R2B CINP PGAM4 STOX1
CFAP206 VCPIP1 PCNX1 GCSH HLF ZNF280D TMEM190 PLCE1 NECTIN3 MS4A4A SLC11A2 MLF1 KLF8 MCCD1 METTL6 ST3GAL3 BLMH VSTM2B SLC20A1 TRAM1L1 DYNLL2 WSCD1 RPS6KA5 PURB OSBP2
MPND HOOK2 SUGCT BAZ2A SMTN SYNDIG1 NPEPL1 TRIM38 TXN2 RNF130 SLC27A3 EIF4E3 RO60 TMEM100 TSPAN11 MAN1C1 CDC42BPA SENP2 S100A12 TULP3 TRIM62 LRRK1 F8WDT6 PABPC3 NRDE2
CADPS2 KAT5 MAP2K1 ZNF257 SERPINH1 LTO1 DDX49 BRAT1 PRMT1 MICU1 ZC3H12C LAMB1 DRAM2 HAUS4 LRP2BP CBR1 GPR156 CEP70 TPM4 SERBP1 DLG4 MBD4 FMR1 ATG9A ELP3
ETFA CKAP2 FCGR3A SLC9A1 ABCA8 CD99 UNC45A SLC31A2 DLEU1 SLC25A25 GPD2 PSMD2 PILRA PTGR1 FASTKD1 PANK1 JAG1 KMT2E TYW5 PEX12 PCSK9 TMEM121 PABPC5 KLF15 CEP57
SF3B2 SFTA3 USO1 THAP12 ORC3 PHLDB2 MOSPD3 COLGALT2 SLC22A4 OSBPL8 TMEM176A UBTD2 STX3 PDSS1 ASPDH CFAP91 YIPF1 CHDH LONP1 BICD1 RCN3 PSMD5 CPEB4 PVALB FAM89B
ACOT11 GMDS ZFP41 LTF PLXNB2 TPMT SERP1 TNIP2 ABCF2 MAB21L1 FTSJ3 HAX1 CASP8 PRDX6 RIOK2 KMT2D ECHS1 PER3 RDH10 ATG2A DACT1 P4HB ACAT1 ISLR2 SLU7
BTBD8 POLR3A LSS VPS13A MGRN1 NHLH2 CSNK1G2 UGP2 PLGRKT ABCA6 SIX3 ZFP90 SNRNP40 FABP3 SEC23A GFAP ALKBH5 FASTK HDGF DPYD AHI1 SLC22A17 ENKUR EXOC6 PPP1R16B
PANK2 BEX3 PAG1 IFT88 NUB1 QNG1 AP3B1 H2AC4 CNTRL KIAA1191 FAM204A SLC5A6 PRKCD SAMD14 PDLIM4 ZNF827 NDUFS5 TATDN3 ABAT SCAMP4 NUDT22 ITGB3BP DET1 ZC3H11A BNC2
CCDC102B MGST1 GABRG1 PNMA2 TMEM14C SDC3 P2RY12 SPANXD ARHGAP9 DPH1 MFGE8 AKAIN1 LAMP5 TPST2 UPF3A SH3RF2 UBE3D WNT2B SPTAN1 HOXA4 WDR54 RUNDC1 RPF1 MAPK8IP2 AVIL
RBM24 ETF1 SLC23A2 SLC35D2 DBI NCOA7 TMEM132B ARRDC1 USH1C SCLY MAD2L1BP GABRB1 SPESP1 CACNG3 ZNF20 BRD3 DAGLB ANKRD29 LURAP1 HSF2 OMA1 RPL14 VPS51 NDUFB5 DNAAF2
PSD3 TULP4 CELSR2 ZNF574 P3H2 MAPKAPK5 CEP135 MUC19 KRTAP4-2 TIMP2 PDE8A C6orf47 CCDC112 TOR1B MAG EVL SLC1A4 PNPLA8 HIF1AN ATP11A CD55 TAF9 SUSD4 C3orf80 POLD1
TAB2 RNASE2 ATP8B2 LRRN1 FKBP3 TNNC2 ARL16 SRSF9 TC2N TTC39A MAPK6 NUMA1 TPRN UFM1 SRPX CD86 AAAS MRPS23 SEZ6L2 ADGRF5 ATPSCKMT TMEM175 ZDHHC22 ACTR1B BAG2
FZD7 CAPN9 UBE2B DAPK3 TEF DESI2 CDK4 H2AC16 SNX14 WNK2 ACY3 CCNC NHS ZNF77 CREB3L1 MSANTD3-TMEFF1 TTPA NPY5R AFG2A DTNA GIGYF2 RUFY1 EXOC3L2 MAP4K5 GIGYF1
FBXO9 CCNE1 C2orf80 SLC39A6 AFF3 SLC4A1 ADPRM USP21 TBK1 BROX C1orf198 THBS2 TTLL3 CDK5RAP2 NDUFB10 SGPP1 SNRNP48 NSMAF CSGALNACT2 SP2 ETHE1 DNAJC11 CYTL1 FLCN ZNF606
PDZRN3 RMDN3 RPS3 LRP8 FLRT3 LDLR ITPRIP NADK2 VAT1 MANSC1 DPM3 HMGN1 RBSN NAT16 SENP5 SRBD1 COX4I1 SND1 VPS41 DMAC2L MRM2 ITSN1 UTP4 CYYR1 ZNF34
CLEC16A PFN1 EPHX4 H4C8 UBR4 FGFBP3 SLC35F1 ARAP1 RXRA PXK EEF1A1 BIRC3 IMPA2 ZNF766 NRGN TNIP3 NECAP2 MAB21L4 MRPS11 SCAI CLDN5 RAB3C DYRK1A QARS H3-3A
PCED1A ADPGK RAB1B DHFR TBC1D16 NMB SRSF11 TMEM87B TUBG1 GIMAP4 ZNF286A CRYBG1 CTSS TRIM56 NEIL2 SLC41A3 CRY2 RBMS3 UCHL1 LRIF1 DGKE ADCY1 NDST2 ECT2 ZNF704
SSU72 SAMD3 TNRC6C ITGA4 LRRC40 NPTX2 CENPT CSNK2B CNST NXPH3 BZW1 TMEM80 FAM50A PEX10 PAXIP1 NRXN2 NOTCH4 GPD1L MYT1L C18ORF21 ACSL4 CERK PLEKHA7 TRAF3 POU2AF3
TLR1 RAPGEF1 PPP1R1B DOK4 NPHP1 ZUP1 RASL10A TIMM13 MYO1D DBN1 DHX37 RPF2 MYH7B CHMP7 RPL5 USP6NL TLL2 PXN FANCF ZNF484 ACY1 NFATC3 PCGF5 ARL13A MPPE1
DPYSL5 PTPRD NDUFAF5 MFAP3 ASTN1 TUBA8 CNNM2 CDK6 PPP1R12C CDK7 GIMAP6 BNIP1 DNASE2 ENO2 ARL8B AKAP5 MAGI2 TSNAXIP1 THNSL1 TNR CPAMD8 ZNF441 NOL11 STAM PSMD14
MTRF1 STK10 VOPP1 EXOSC9 DRC1 TNRC6B HIVEP1 PAQR5 RSU1 DENND1A ZFP91 TOR1A ZNF639 FAF2 TOR1AIP2 RIPK2 EIF3F POLR3E PEX7 ANO2 OSBPL6 PCED1B LTAP1 GARRE1 LYSMD2
AP1S1 C5orf24 SEC13 RAB21 TOMM40L PSMD10 PPA1 PPP2R1A NOS1AP ADGRA1 CCNA1 WDR46 SLFN5 SLC39A1 DMXL1 FZR1 DCTD MRPS26 TERF2IP INF2 CSTF2T SMPD3 C1QTNF3 RASSF9 PPIF
STK33 GANC BMERB1 CISD1 ERO1B C6orf89 MNT PLPPR4 ACTB OR10G7 CCND3 PRC1 GOLPH3L KCND2 PTP4A1 LONRF1 CSPG4 BCCIP NALF2 LSM14B GNB2 UBR2 PSMB10 ANKRD34B RPUSD2
ERCC8 S100PBP PLD2 RBFOX2 CFL1 APOC1 SNN FGFRL1 MAP3K20 HMGB2 MYO16 MOCS3 TMEM209 TMEM74 SLC2A1 TATDN2 ATAD1 FOXJ1 PRG2 SETD1A APH1A MTR PLEKHO2 NDUFB9 KANK1
SCAP ABCC9 NEDD4 MACROH2A1 GPR52 P2RY14 GAB2 POLR2A RAB27A THAP2 ZNF774 SYNE1 FBXO30 KDM4B CCDC43 TMEM123 HMGN3 ELAVL3 PILRB CDKN1C SLC39A8 SMPD1 CERKL AHR PKM
NPY2R GAS2 AIMP2 FAR1 SLC6A17 ENTPD6 TXNDC15 PYROXD1 IL3RA DIS3L HYPK MFN2 KCTD3 RIBC1 THRA TCEAL6 CFL2 KYAT1 STMN1 TCTA PHF7 MCM7 ACBD5 PLIN2 ACTR2
SPRY2 SLC45A3 TCEAL7 GDAP1L1 PDIA4 RPL29 CDKN1A FNBP1 CERS6 FAM81B NOL6 SERPINB1 ADPRS BEX2 MS4A6A VIRMA SCOC SEC61A1 DYRK1B ZFP1 COPZ2 PLAT ZFP28 UNC5D PALM3
SLC25A38 GRHL3 HDC GOLGA5 PFKFB3 TCF12 SYCE1 STING1 SLC12A2 TMEM94 FBXL5 KCNJ8 CRACDL JAGN1 ENOX2 ZNF230 RMI1 SSC5D PPM1M ANKMY2 ATF3 JMJD6 DDOST MYL12A TTC14
FOXN2 HIF1A NDUFS4 KANK2 PEG10 ALPK3 GSPT2 SLTM CAND2 TWF2 TRAK2 ITGA3 LMCD1 RBM14 YWHAB NCOA4 HTR4 NQO1 TCEANC BRF2 TIRAP SESN1 ITGB2 AIMP1 DNAJA4
GABARAP STMN4 PATJ ELMOD1 SEC23B SRSF7 CDYL ACER2 CRABP2 ZNF629 GID8 NAA80 LUC7L CHD4 CHST2 DEPTOR ANO5 RTCA EID2B CCL19 MYRF UFSP1 TRIM16 SAMSN1 PRKAB2
CDK18 CLCN3 ZNF620 ERBB3 GGPS1 SEL1L3 ZMYND19 METTL17 KCNT2 PPTC7 AKAP3 DLGAP2 ADAM23 SPRED1 RFFL ZHX3 SLC35B1 TMEM86A IFTAP SETD7 SLC6A7 KLHL13 CHMP1A UBE2O MAP7D2
HAUS2 LDB3 PLPP2 LEMD2 RAI14 GOLGA2 CA5B OLFML1 PRX C1QL4 GNL3L CHCHD5 RPS21 ZNF740 PGAP2 RAP1GDS1 TSC2 ANXA3 NXPH1 CAVIN1 VANGL2 GIMAP1 SIK3 GALNT7 ORMDL3
RPL13 TOR3A IFI44L FAM161A MAF1 TEKT2 SEC24A ALKBH6 CENPE FRMPD1 APBA1 NOTCH2 PAQR7 ZNF404 ZNF213 CDH5 SMN1 DNHD1 PLEKHH2 ZNF655 PEAK1 TFRC PTGFR MIF LRRN2
KDELR3 EFCAB7 HMGXB3 ADM PDS5A RPS24 DPH5 SCYL3 TOR1AIP1 ZSCAN29 LGALS9 FCGBP NDFIP1 DYNLT1 RNF43 NDP MISO1 MYO9A CCDC50 PXDN COQ2 BAG1 BSCL2 PNCK MBTD1
AXIN2 HOMEZ SMAD1 PRP4K CTPS1 KDSR CCDC136 RFESD ARID3A ZBTB48 FABP6 ADCY8 EWSR1 F5 DTX1 NUDT14 BRI3 EPHA4 UBTF MOB2 CLDN2 SYS1 LRRCC1 BATF DYNLRB1
PARP1 HIPK2 CPNE8 NRP2 LZTS2 PRR3 CSDC2 TXNL4A OLIG1 PHTF1 MR1 EGFR GTF2H1 RBM41 SLC39A12 PDSS2 LRRC8B TTC17 KCNN3 PDCD2 BTBD10 UCHL5 CCNT2 SIRT5 PTTG1IP
PRUNE1 IRF2BPL PTPN12 MBD6 CERT1 NEGR1 LDAH CCDC149 FARP1 NR2C1 CCDC32 EPN1 KLHL27 ZBTB17 RPS6KA2 MRPL22 KLHDC8B HYCC2 CCDC148 SOX8 COPS6 BLNK ZNF711 HAUS1 ATP5MK
MVD CLEC4F RPL7L1 RTN3 PLEKHA6 ADGRL3 KIF6 POGLUT2 ANKFN1 PNO1 ZDHHC3 PLPBP ARHGEF11 MEGF11 AMER2 C5orf22 PSMB6 MTMR3 SLC13A3 ATXN3 TTYH2 JMJD1C ZNF473 JADE3 TMEM203
STON1 TMEM116 EHBP1 RGS1 SPAST DHX15 RPS27L POM121C B3GAT3 NRIP1 SLC1A3 RPL26L1 PHF14 PROSER2 DPF1 PISD SYT5 ADAM22 INTS2 NFASC INPP5D ZNF17 PPM1B NPAT PHC2
LHFPL4 ZKSCAN1 HSPA13 HRNR TRIP11 CTC1 GSTK1 METAP2 DPCD AKIRIN1 ERICH3 OAF ARFIP2 CD4 PSTPIP2 ENTREP3 SLC35A1 DRC10 ACTA2 IMP4 PLA1A MAPK8IP3 SMOX ZNF784 ABI3
CNPY2 ZNF70 MTMR9 LIMS4 MPPED2 RPS28 FAM161B SLC35E2A TMEM222 CHRNB2 TMEM101 PPFIBP1 PAPOLA HDAC4 ADO TEK TSPAN3 SMC4 DUSP11 VIM DENND6A GEMIN5 FICD NFIC YOD1
DCTN4 ZNHIT6 GPR176 SHQ1 EDEM3 POC5 WRN CMSS1 SRF CPLX1 SLAIN1 ZNF90 SAP18 TAGLN2 SLC22A5 TSGA10 TRUB1 ZNF626 PRPS2 NUTF2 CAMP BNIP2 HMX1 PTGER4 CTHRC1
ADRM1 POLR3G QRICH1 STS NKX3-1 LIAT1 CRPPA SIAH2 ZNF577 RALA PDZD8 TYROBP CFAP92 MEF2B DNMBP GRIK3 ANO8 PINK1 TDRKH ERMARD NEBL GNPAT LIX1 JAZF1 EGR1
FBXO32 PIP4K2B BAX TFG IRAK1BP1 GPAM PPIH EIF4ENIF1 FBXL3 SLC35F6 TMT1A MCTS1 IGFBP4 TMC7 GPI SAP30BP ZNF536 RPL28 TRPM3 CSDE1 HYAL2 GIMAP5 FAM111A CPNE9 SCN3B
CREBRF HYCC1 RRN3 CD36 TMEM41A ZNF136 PLEKHA4 TMEM163 NEK10 MFSD6 LMO3 GPC5 H2AC25 CREB5 NUDT3 IPO11 NUP210L SLC52A3 MYLK TFPI2 FAM76B LIAS TSPAN13 ZNF45 ST13
EML5 CDKL5 SDHC NCALD ESCO1 TCP11L1 SLC7A5 GLRA1 SLIT3 TSLIG3B ZBTB8A VMA22 GTF2E2 ACLY RPS6KC1 SLC39A7 MED20 ATP8B1 SOD3 CAPRIN2 ATP8A2 CES2 NISCH SLC25A6 SPOP
ZNF550 RPAP3 ZNF770 TRPS1 MAFG VARS1 FAM89A EVC RYR3 SFXN3 MPHOSPH8 CLK3 PTPRG CRLS1 CAMKK2 PIP5K1B SLC35B3 VXN NALCN TIPE3 KRT8 PHGDH CENPC PRRC1 CCNJ
DFFA GRN FAM167A SHC4 HPGDS PCGF6 NECTIN2 ARHGAP18 SLC2A5 HTR1E GET4 CHD1 SKIC3 DZIP1 USP9X TUBGCP4 COX17 BOC PFDN4 CHMP2B DEMA1 SYNE2 MTMR7 CHFR ZNF418
FABP7 NALF1 DUOX2 ESYT2 IL1RAPL2 CXCL12 NDUFA9 BEGAIN THOC1 OR6F1 DCBLD2 PIR USP47 DMAC1 AP3M1 NSDHL PJA2 CMKLR1 SLIT2 SPOCK1 ACOX1 XYLB VPS37B URB1 TMEM184C
EPHA7 BHLHE41 ZBBX PNMA8B RPS10 RPL24 SUN2 PEX26 KATNIP FAF1 PAM EDARADD SRP19 PAIP2 ING4 OBI1 DZANK1 TMPRSS15 A2M TUBB6 SH3BP5 TUBA1B GK5 MEOX2 LATS2
EIF2B1 MFSD8 TRIM26 GAL3ST4 PAPSS1 NDUFA7 ITM2B MROH7 PLCB2 STK11IP TRNAU1AP INIP BMPR1B PPP6R1 CRIP1 UBE2Q2 IL6R ST3GAL6 CASP6 NKAIN1 TRIM59 RBM28 CAVIN2 RRAS2 FLT1
POLR1C ZCRB1 SNX30 SPIN4 HARS1 LRRC23 MINPP1 MOSPD2 OPHN1 LNPEP GSTP1 AMOTL1 POU2F1 RUSC1 TMEM88 GABRG3 TRIM32 KCTD4 ATP5MJ FBXO3 INTS3 ZBTB21 ZNF596 C9orf78 ZNF16
GBP3 PRMT8 CDC40 TESC GIPC1 TTC27 HNRNPU CORO7-PAM16 PAGE4 ADHFE1 PTPRB HECW2 NUAK1 THSD7A ZCWPW2 IRF3 ZFP3 RUFY2 RNF144B ZNF555 RPP38 RAP1GAP PCCA NR2F6 PPWD1
SLC33A1 C15orf61 SRSF3 BEX1 ARHGAP4 RNPS1 METTL25 IFI27L2 HPS6 ATF1 MCMBP POGK NUP93 ANKUB1 MINDY1 FBXW4 TMBIM1 ROBO4 EPC1 PDK2 PSAT1 VMP1 CCS ODAD1 KAT2B
STOM CUL1 PRMT7 NRIP2 FAM162B DDX20 SMC1A PCDH10 TM6SF2 GIMAP8 BSDC1 DCLRE1A GUCY1A2 PNMA8A MRPL42 MAGOHB FMOD C19orf47 KCNAB1 RPL38 ZNF148 C1orf52 CDK2AP2 VPS9D1 CLIC5
NOS3 MTNAP1 KPNA5 CCDC85A TUBB1 KLK7 GDPD1 MYH3 SLC16A14 BNIP3 PALM PRDX2 ENY2 FAM120AOS MLX SYAP1 ENPP2 CD34 AIRIM RBPMS2 TADA3 RNF220 NGLY1 UPF3B IDH3G
UBXN7 FAM111B ZBED10P GUCY1B1 PEX11A RBP1 AKAP12 CREB3 DDX42 POU2F2 RAB39A PABIR3 LDHD RTRAF USP11 ABHD6 INPP5A HLA-DRB5 DESI1 ST6GALNAC2 CMTR1 H2AC8 NFIB C2CD2 ZNF248
NDUFAF8 DHODH CLUL1 FAM43B CAPZA1 MBLAC2 NPTX1 TP53INP1 PLK3 ZC3H15 MAX PALS1 IGIP KIFBP SRRD PDE9A CLSTN3 RUNDC3B CX3CL1 HAP1 FHIP1B SLC25A14 ADRA2C LDB1 RGS8
BOD1 AMN1 HTR5A ADPRHL1 SYNC SNX11 WDR19 CLIP4 RPL41 DYNLT5 HCFC2 DDX19A PMM1 RAN FYRD1 SSH3 ITIH5 VPS37C ITGA9 NPNT RHOBTB3 SH2D5 MAPK14 PSMD11 EHHADH
CALD1 GPATCH3 EIF2B2 ZEB1 C1R PRKD3 ARHGDIG UBN2 SUOX TSPAN5 PSMG4 TEX30 PLP2 LRRC27 DEPP1 AHCYL2 PACC1 TAF1 SNRK ATXN10 CMAHP RTN1 PLCXD2 EEF1E1 MCUB
SFI1 SPSB1 SHISAL1 SELPLG GLDN IQSEC2 RNF150 EHMT2 JRKL ZSCAN30 CCNP YARS2 LDOC1 CDR2 ZNF706 CMPK1 SPDL1 ZNF101 IQSEC1 SLC44A2 LRRC2 HECTD1 ZNF493 PIP4K2C S100A10
ATP2A2 DNAJA2 GRID2 GALK2 TCP11L2 ZNF322 CEP112 TTC9B PLAA UCK1 PENK MEGF9 SUFU SLCO2A1 CTSH ZMYND11 SLAMF7 TIMM17A CPEB2 DCC TADA1 RASEF SLC35H1 FADS6 PPP1R14C
NXF1 ERBIN ZNF354A TRAF3IP3 SYT4 DCPH1 DGCR2 DTX4 RPL36 TMEM33 C4orf46 CISH ZNF485 TMF1 VWA3A RPRD1B RECQL5 WDR47 SNAPC3 DPYSL3 STRA13 SERPIND1 MINAR1 HSCB TMTC1
ENTREP2 PAPPA2 DYNC1LI1 POLR2J ZNF384 PITPNM1 TOE1 CEP57L1 ATF7IP VEZT MAMDC2 TBC1D22A AURKA PLCD4 ACAA1 GNB5 CEP152 PAFAH2 SPATA17 SCG3 LRRC4 MBD2 SH3GL1 OR52K1 CCK
ANKRD44 DNAH1 METTL21A H1-3 CCDC184 SLC35E1 PLXNB3 SCG5 LRRC37B SLC17A6 MRC2 TRMT1L IFT43 NAXE IER5L HHAT AGBL5 ZNF793 NR2C2 SLC4A2 ZCWPW1 AQP1 BEX5 PRKAR2A PRSS54
EVA1A CARMIL2 ZNF254 GYS1 DOCK5 C2orf76 MZB1 MAPK9 DTNBP1 CNBP KCNQ5 CLVS2 EEF1D DNAH5 C9orf72 OTUB1 MTG2 RMDN1 GPRASP1 ATF2 PCDH12 AKT3 HEPH ETS1 CFAP263
ULK1 CPE PLAAT4 IL17D SETMAR STRIP1 CNTFR TMEM97 QKI SLC13A4 C5AR1 OGG1 ZFP82 AOAH TACO1 IGDCC4 DOLPP1 PNPLA4 BANF1 SCN1B KDR DERA AMER3 COPG2 SYDE1
MIEF1 PSMG2 EIF2B3 FNDC5 EPS8 DDIT4L ATP5F1B RPSA LOC81691 PPP2R2A REC8 CDK5R1 NUP155 PPP6C ZNF696 CMC4 BDH2 PPFIA2 ZNF470 PLXNA2 ACSF3 ANKRD1 REEP4 TOX4 MAP2K2
